Structure: telencephalon meninges
Species: Mus musculus
Database: Alliance of Genome Resources curated wild-type expression
Identifier: EMAPA:17774
Parent terms: is a forebrain meninges; part of telencephalon
Child terms with annotated genes: telencephalon arachnoid mater (3); telencephalon dura mater (4); telencephalon pia mater (16); telencephalon subarachnoid space (1)
Aspect: anatomical structure

Genes expressed here (165):
- A2m: (TS23, RNA in situ) PMID:21267068
- Abca9: (TS23, RNA in situ) PMID:21267068
- Abhd1: (TS23, RNA in situ) PMID:21267068
- Ackr3: (TS23, RNA in situ) PMID:21267068
- Adam12: (TS23, RNA in situ) PMID:21267068
- Adamts12: (TS23, RNA in situ) PMID:21267068
- Aldh1a2: (TS25, RT-PCR) PMID:29029363
- Alx4 (aristaless-like homeobox 4): (TS23, RNA in situ) PMID:21267068
- Ambp: (TS21, immunohistochemistry) PMID:12204273
- Angptl2 (angiopoietin-like 2): (TS23, RNA in situ) PMID:21267068
- Angptl4: (TS23, RNA in situ) PMID:21267068
- Anpep: (TS23, RNA in situ) PMID:21267068
- Anxa3: (TS23, RNA in situ) PMID:21267068
- Anxa5: (TS23, RNA in situ) PMID:21267068
- Apod: (TS23, RNA in situ) PMID:21267068
- Arhgap11a: (TS23, RNA in situ) PMID:21267068
- Arhgap29: (TS23, RNA in situ) PMID:21267068
- Arl4a: (TS23, RNA in situ) PMID:21267068
- Atp11a: (TS23, RNA in situ) PMID:21267068
- Axin2: (TS23, RNA in situ) PMID:21267068
- Bcl2l10: (TS23, RNA in situ) PMID:21267068
- Best1: (TS22, immunohistochemistry) PMID:23437266
- Bmp2: (TS25, RT-PCR) PMID:29029363
- Bmp4: (TS23, RNA in situ) PMID:21267068; (TS25, RT-PCR) PMID:29029363
- Bmp7: (TS25, RT-PCR) PMID:29029363
- Brme1: (TS23, RNA in situ) PMID:21267068
- Ca13: (TS23, RNA in situ) PMID:21267068
- Cacng4: (TS23, RNA in situ) PMID:21267068
- Ccn2: (TS22, RNA in situ) PMID:12763067; (TS24, RNA in situ) PMID:12763067; 2 more
- Ccn4: (TS23, RNA in situ) PMID:21267068
- Cd82: (TS23, RNA in situ) PMID:21267068
- Cfh: (TS23, RNA in situ) PMID:21267068
- Clcn2 (chloride channel, voltage-sensitive 2): (TS23, RNA in situ) PMID:21267068
- Cldn11: (TS23, RNA in situ) PMID:21267068
- Cmbl: (TS23, RNA in situ) PMID:21267068
- Cntf: (TS25, RT-PCR) PMID:29029363
- Col18a1: (TS23, RNA in situ) PMID:21267068
- Col3a1: (TS23, RNA in situ) PMID:21267068
- Col4a5: (TS23, RNA in situ) PMID:21267068
- Col4a6: (TS23, RNA in situ) PMID:21267068
- Colec12: (TS23, RNA in situ) PMID:21267068
- Cped1: (TS23, RNA in situ) PMID:21267068
- Cpt1a: (TS23, RNA in situ) PMID:21267068
- Crabp2 (cellular retinoic acid binding protein II): (TS23, RNA in situ) PMID:21267068
- Crispld1: (TS23, RNA in situ) PMID:21267068
- Ctf1: (TS25, RT-PCR) PMID:29029363
- Cthrc1: (TS23, RNA in situ) PMID:21267068
- Cx3cr1: (TS21, knock-in reporter) PMID:36753421
- Cxadr: (TS23, RNA in situ) PMID:21267068
- Cxcl12: (TS25, RNA in situ) PMID:15661637; (TS23, RNA in situ) PMID:15661637; 7 more
- Dach1: (TS23, RNA in situ) PMID:21267068
- Dag1: (TS23, immunohistochemistry) PMID:29380551
- Drc8: (TS23, RNA in situ) PMID:21267068
- Ebf3: (TS23, RNA in situ) PMID:21267068
- Emp3: (TS23, RNA in situ) PMID:21267068
- Eogt: (TS23, RNA in situ) PMID:21267068
- Epb41l2: (TS23, RNA in situ) PMID:21267068
- Epyc: (TS23, RNA in situ) PMID:21267068
- Esyt1: (TS23, RNA in situ) PMID:21267068
- Exoc3l: (TS23, RNA in situ) PMID:21267068
- Fbln1: (TS23, RNA in situ) PMID:21267068
- Fbln2: (TS23, RNA in situ) PMID:21267068
- Fbxw24: (TS23, RNA in situ) PMID:21267068
- Fgfbp1: (TS23, RNA in situ) PMID:21267068
- Fmod: (TS23, RNA in situ) PMID:21267068
- Foxc1: (TS23, RNA in situ) PMID:21267068
- Foxd1: (TS23, RNA in situ) PMID:21267068
- Foxp2: (TS23, RNA in situ) PMID:21267068
- Fras1: (TS22, immunohistochemistry) PMID:24101214; (TS21, immunohistochemistry) PMID:24101214
- Gad1: (TS22, immunohistochemistry) PMID:23437266
- Gad2: (TS22, immunohistochemistry) PMID:23437266
- Gbp9: (TS23, RNA in situ) PMID:21267068
- Gjb2: (TS23, RNA in situ) PMID:21267068; (TS28, knock-in reporter) PMID:14686892; 2 more
- Grin2b (glutamate receptor, ionotropic, NMDA2B (epsilon 2)): (TS24, RT-PCR) PMID:14686892
- H1f10: (TS23, RNA in situ) PMID:21267068
- Hmgcs2 (3-hydroxy-3-methylglutaryl-Coenzyme A synthase 2): (TS23, RNA in situ) PMID:21267068
- Hmox1 (heme oxygenase 1): (TS23, RNA in situ) PMID:21267068
- Islr: (TS23, RNA in situ) PMID:21267068
- Itga11: (TS23, RNA in situ) PMID:21267068
- Itgbl1: (TS23, RNA in situ) PMID:21267068
- Itih5: (TS23, RNA in situ) PMID:21267068
- Jcad: (TS23, RNA in situ) PMID:21267068
- Kif1c: (TS23, RNA in situ) PMID:21267068
- Lama1: (TS23, RNA in situ) PMID:21267068
- Lamb1: (TS23, RNA in situ) PMID:21267068
- Lamc3: (TS23, RNA in situ) PMID:21267068
- Lepr: (TS23, RNA in situ) PMID:21267068
- Lhfpl6: (TS23, RNA in situ) PMID:21267068
- Lif: (TS25, RT-PCR) PMID:29029363
- Lpar1: (TS22, RNA in situ) PMID:8922387
- Lum: (TS23, RNA in situ) PMID:21267068
- Lyve1: (TS23, RNA in situ) PMID:21267068
- Matn2: (TS23, RNA in situ) PMID:21267068
- Mmrn1: (TS23, RNA in situ) PMID:21267068
- Mrc2: (TS23, RNA in situ) PMID:21267068
- Msx1: (TS21, RNA in situ) PMID:1358591
- Msx2: (TS21, RNA in situ) PMID:1358591
- Mtss2: (TS23, RNA in situ) PMID:21267068
- Natd1: (TS23, RNA in situ) PMID:21267068
- Ndrg1: (TS23, RNA in situ) PMID:21267068
- Nes: (TS23, RNA in situ) PMID:21267068
- Ngfr: (TS23, RNA in situ) PMID:21267068
- Nid1: (TS23, RNA in situ) PMID:21267068
- Ninj1: (TS23, RNA in situ) PMID:21267068
- Notch2: (TS23, RNA in situ) PMID:21267068
- Ntm: (TS23, RNA in situ) PMID:21267068
- Osr1: (TS23, RNA in situ) PMID:21267068
- Paral1: (TS23, RNA in situ) PMID:21267068
- Parm1: (TS23, RNA in situ) PMID:21267068
- Pf4: (TS23, RNA in situ) PMID:21267068
- Phlda1 (pleckstrin homology like domain, family A, member 1): (TS23, RNA in situ) PMID:21267068
- Pik3ip1: (TS23, RNA in situ) PMID:21267068
- Prcp: (TS23, RNA in situ) PMID:21267068
- Qki: (TS23, RNA in situ) PMID:21267068
- Rab13: (TS23, RNA in situ) PMID:21267068
- Rab3c: (TS23, RNA in situ) PMID:11573517
- Rassf2: (TS23, RNA in situ) PMID:21267068
- Rcsd1: (TS23, RNA in situ) PMID:21267068
- Rdh10: (TS22, immunohistochemistry) PMID:23437266; (TS25, RT-PCR) PMID:29029363
- Rhoj: (TS23, RNA in situ) PMID:21267068
- Ric8a: (TS22, knock-in reporter) PMID:29380551
- S100a10: (TS23, RNA in situ) PMID:21267068
- Sema6a: (TS23, RNA in situ) PMID:21267068
- Serpinb1b (serine (or cysteine) peptidase inhibitor, clade B, member 1b): (TS23, RNA in situ) PMID:21267068
- Serpinf1: (TS23, RNA in situ) PMID:21267068
- Sh3pxd2a: (TS23, RNA in situ) PMID:21267068
- Sh3tc1: (TS23, RNA in situ) PMID:21267068
- Slc16a1: (TS23, RNA in situ) PMID:21267068
- Slc16a9: (TS23, RNA in situ) PMID:21267068
- Slc1a5: (TS23, RNA in situ) PMID:21267068
- Slc22a2: (TS23, RNA in situ) PMID:21267068
- Slc22a8: (TS23, RNA in situ) PMID:21267068
- Slc23a2: (TS23, immunohistochemistry) PMID:27596508
- Slc2a1: (TS23, RNA in situ) PMID:21267068
- Slc38a2: (TS23, RNA in situ) PMID:21267068
- Slc39a8: (TS23, RNA in situ) PMID:21267068
- Slc3a2: (TS23, RNA in situ) PMID:21267068
- Slc41a1 (solute carrier family 41, member 1): (TS23, RNA in situ) PMID:21267068
- Slc6a13: (TS23, RNA in situ) PMID:21267068
- Slc6a20b: (TS23, RNA in situ) PMID:21267068
- Slc6a6: (TS23, RNA in situ) PMID:21267068
- Slc7a1 (solute carrier family 7 (cationic amino acid transporter, y+ system), member 1): (TS23, RNA in situ) PMID:21267068
- Slc7a11: (TS23, RNA in situ) PMID:21267068
- Slco1c1: (TS23, RNA in situ) PMID:21267068
- Smoc1: (TS23, RNA in situ) PMID:21267068
- Sned1 (sushi, nidogen and EGF-like domains 1): (TS23, RNA in situ) PMID:21267068
- Stra6: (TS23, RNA in situ) PMID:21267068
- Svil: (TS23, RNA in situ) PMID:21267068
- Tex15: (TS23, RNA in situ) PMID:21267068
- Tfpi: (TS23, RNA in situ) PMID:21267068
- Tfrc: (TS23, RNA in situ) PMID:21267068
- Tgfb3: (TS24, RNA in situ) PMID:1723948
- Tgfbr3: (TS23, RNA in situ) PMID:21267068
- Tgm2: (TS23, RNA in situ) PMID:21267068
- Thbd: (TS23, RNA in situ) PMID:21267068
- Thbs4: (TS23, RNA in situ) PMID:21267068
- Tjp1: (TS23, RNA in situ) PMID:21267068
- Tnfrsf21: (TS23, RNA in situ) PMID:21267068
- Ttyh2: (TS23, RNA in situ) PMID:21267068
- Txnip (thioredoxin interacting protein): (TS23, RNA in situ) PMID:21267068
- Unc45a: (TS23, RNA in situ) PMID:21267068
- Vim: (TS24, immunohistochemistry) PMID:30077770
- Vtn: (TS23, RNA in situ) PMID:21267068
- Zfp36l1: (TS23, RNA in situ) PMID:21267068
- Zic1: (TS23, RNA in situ) PMID:21267068

Further genes annotated to more specific terms (15):
Arx, Cemip, Cp, Efnb1, Emx2, Esrra, Flot1, Flot2, Gpx7, Neo1, Nrg1, Pdgfc, Rgmb, Sparc, Unc5b
